PMC5495776-41523 2017 28 MOESM1 ESM.docx-0-FOXL2 FOXL2
Homo sapiens, Enrichr library Rummagene transcription factors

Study: PMC5495776
Set type: gene sets mined from supplementary tables of open-access papers
Resource: https://rummagene.com/

Genes (11):
IDH1 GATA2 IFITM3 IDH2 HRAS IFITM2 GNAQ IFITM1 JAK1 GNA11 GNAS
